# pancreas_Miyake06_72genes

Organism: Homo sapiens
Source: GeneSigDB
Tissue: Pancreas
Study organism: Human
Platform: Custom cDNA Array
Source paper: PMID 16699793, Table21

Table 2 Seventy-one genes were examined using customized cDNA array

Genes (72):
- ITGA3 (integrin subunit alpha 3)
- MMP1 (matrix metallopeptidase 1)
- TGFB1 (transforming growth factor beta 1)
- CTSL (cathepsin L)
- MMP7 (matrix metallopeptidase 7)
- PECAM1 (platelet and endothelial cell adhesion molecule 1)
- MBD2 (methyl-CpG binding domain protein 2)
- ITGA5 (integrin subunit alpha 5)
- TEK (TEK receptor tyrosine kinase)
- MBD4 (methyl-CpG binding domain 4, DNA glycosylase)
- TGFB3 (transforming growth factor beta 3)
- ITGA6 (integrin subunit alpha 6)
- CD34 (CD34 molecule)
- ANGPT2 (angiopoietin 2)
- VEGFA (vascular endothelial growth factor A)
- ETS1 (ETS proto-oncogene 1, transcription factor)
- MYC (MYC proto-oncogene, bHLH transcription factor)
- ITGA2 (integrin subunit alpha 2)
- RELA (RELA proto-oncogene, NF-kB subunit)
- SERPINE1 (serpin family E member 1)
- ITGB1 (integrin subunit beta 1)
- MTHFR (methylenetetrahydrofolate reductase)
- MMP16 (matrix metallopeptidase 16)
- MMP2 (matrix metallopeptidase 2)
- HDAC1 (histone deacetylase 1)
- TGFBR3 (transforming growth factor beta receptor 3)
- PLAUR (plasminogen activator, urokinase receptor)
- HDAC3 (histone deacetylase 3)
- CBS (cystathionine beta-synthase)
- CDH1 (cadherin 1)
- DNMT1 (DNA methyltransferase 1)
- MBD3 (methyl-CpG binding domain protein 3)
- PLAU (plasminogen activator, urokinase)
- EFCAB13 (EF-hand calcium binding domain 13)
- EGFR (epidermal growth factor receptor)
- HDAC5 (histone deacetylase 5)
- MECP2 (methyl-CpG binding protein 2)
- HDAC6 (histone deacetylase 6)
- CTSB (cathepsin B)
- CTNNB1 (catenin beta 1)
- VEGFC (vascular endothelial growth factor C)
- FOS (Fos proto-oncogene, AP-1 transcription factor subunit)
- FLT1 (fms related receptor tyrosine kinase 1)
- MMP9 (matrix metallopeptidase 9)
- MET (MET proto-oncogene, receptor tyrosine kinase)
- DNMT3A (DNA methyltransferase 3 alpha)
- AHCY (adenosylhomocysteinase)
- AMFR (autocrine motility factor receptor)
- MAT2A (methionine adenosyltransferase 2A)
- TFRC (transferrin receptor)
- NME2 (NME/NM23 nucleoside diphosphate kinase 2)
- ACTB (actin beta)
- MTR (5-methyltetrahydrofolate-homocysteine methyltransferase)
- ITGB5 (integrin subunit beta 5)
- THBS1 (thrombospondin 1)
- MMP14 (matrix metallopeptidase 14)
- CTNNA1 (catenin alpha 1)
- ITGA4 (integrin subunit alpha 4)
- HDAC2 (histone deacetylase 2)
- ITGAV (integrin subunit alpha V)
- TIE1 (tyrosine kinase with immunoglobulin like and EGF like domains 1)
- HDAC4 (histone deacetylase 4)
- MAT1A (methionine adenosyltransferase 1A)
- MMP3 (matrix metallopeptidase 3)
- TGFB2 (transforming growth factor beta 2)
- FGF2 (fibroblast growth factor 2)
- MAT2B (methionine adenosyltransferase 2 non-catalytic beta subunit)
- SERPINB2 (serpin family B member 2)
- NME1 (NME/NM23 nucleoside diphosphate kinase 1)
- TGFA (transforming growth factor alpha)
- KDR (kinase insert domain receptor)
- FLT4 (fms related receptor tyrosine kinase 4)
